Inh L1-3 Sst Fam20A (id:286)
Homo sapiens, Enrichr library HuBMAP ASCT plus B augmented w RNAseq Coexpression

Set type: marker genes of a cell type
Resource: https://hubmapconsortium.github.io/ccf-asct-reporter/

Genes (101):
ADCYAP1R1, TCEAL5, OPCML, PAK5, CTNNA2, CELF4, MAGI2, NEFM, ASIC2, GRIN2B, PCSK5, STMN2, DPP6, ZNF536, CLVS2, PLEKHA5, CA10, SRRM4, CSMD2, ADGRL3, LRRC55, PREX2, TMEM196, NTRK3, SLC35F1,
RGS7BP, CADM3, GDAP1L1, CADM2, PTPRZ1, TAC1, RBFOX1, KALRN, LRRC4C, TMEM200C, STMN4, NFASC, CNTN4, FAT3, XKR4, KCNIP1, GRIA1, GAP43, SYN3, KCNA1, RGMA, PTPN5, ASTN1, ADGRB3, TRPM3,
GAD2, PCDH17, SCN3B, DLGAP2, GABRB3, NRXN1, TMEM132B, PTPRT, CSRNP3, GALNT8, VSTM2A, LRFN5, WSCD2, RUNX1T1, PAK3, UNC5D, PTCHD1, PCSK2, RAB3C, PTPRD, CADPS, ASXL3, GRID2, ATP1B2, DCLK1,
LRRTM1, ADCY2, TMEM130, PDZRN4, CACNA1B, SORCS1, ROBO2, GABRA2, NOVA1, SLC17A6, FGF13, KCNA4, SCG3, KCNK10, ST8SIA3, SERTM1, GRIA4, CNTN2, SYNPR, SHISA6, CNTNAP5, KCNB2, INTU, CNTNAP2, LSAMP,
GRIN2A
